# lipoprotein releasing activity

Organism: Escherichia coli K-12
Source: Gene Ontology annotations
Aspect: molecular function
Evidence codes: IDA direct assay; IMP mutant phenotype

The activity of recognizing mature outer membrane lipoproteins in the inner membrane and releasing from the inner membrane so that they can be transported across the periplasmic space to their target location, the outer membrane. This function exists in diderm bacteria, mediated by the LolCDE complex.

Genes annotated directly (3):
- lolC (lipoprotein release complex - inner membrane subunit): enables, IDA PMID:10783239; IMP PMID:11844772
- lolE (lipoprotein release complex - inner membrane subunit): enables, IDA PMID:10783239; IMP PMID:11844772
- lolD (lipoprotein release complex - ATP binding subunit): enables, IDA PMID:10783239; IMP PMID:11844772

Identifier: GO:0140306
Parent terms: is a protein transporter activity
